# LINC01836

Organism: Homo sapiens
Source: Enrichr library lncHUB lncRNA Co-Expression
Set type: genes whose expression correlates most with the named gene across public RNA-seq samples
Resource: https://amp.pharm.mssm.edu/lnchub/

Genes (100):
- AGBL3 (AGBL carboxypeptidase 3)
- AGRN (agrin)
- AIF1L (allograft inflammatory factor 1 like)
- AJUBA (ajuba LIM protein)
- ALDH3B1 (aldehyde dehydrogenase 3 family member B1)
- AMOTL2 (angiomotin like 2)
- ANXA11 (annexin A11)
- ANXA13 (annexin A13)
- ANXA4 (annexin A4)
- ARHGAP24 (Rho GTPase activating protein 24)
- ARHGEF28 (Rho guanine nucleotide exchange factor 28)
- BCL2L1 (BCL2 like 1)
- BICC1 (BicC family RNA binding protein 1)
- BICDL1 (BICD family like cargo adaptor 1)
- BIVM (basic, immunoglobulin-like variable motif containing)
- CASR (calcium sensing receptor)
- CCDC148 (coiled-coil domain containing 148)
- CCDC198 (coiled-coil domain containing 198)
- CD151 (CD151 molecule (Raph blood group))
- CDH16 (cadherin 16)
- CDH6 (cadherin 6)
- CFAP221 (cilia and flagella associated protein 221)
- CLCNKA (chloride voltage-gated channel Ka)
- CLDN10 (claudin 10)
- CLDN19 (claudin 19)
- CLIC5 (CLIC family member 5)
- CNDP2 (carnosine dipeptidase 2)
- CRB3 (crumbs cell polarity complex component 3)
- CRIM1 (cysteine rich transmembrane BMP regulator 1)
- CRYZ (crystallin zeta)
- CTDSP1 (CTD small phosphatase 1)
- CYS1 (cystin 1)
- DCDC2 (doublecortin domain containing 2)
- DNAJC22 (DnaJ heat shock protein family (Hsp40) member C22)
- DOK4 (docking protein 4)
- DOK7 (docking protein 7)
- DYNC2LI1 (dynein cytoplasmic 2 light intermediate chain 1)
- EGF (epidermal growth factor)
- EPB41L4A (erythrocyte membrane protein band 4.1 like 4A)
- EPS8L2 (EPS8 signaling adaptor L2)
- ESRRB (estrogen related receptor beta)
- FAM149A (family with sequence similarity 149 member A)
- FBXO17 (F-box protein 17)
- FOLR1 (folate receptor alpha)
- FXYD2 (FXYD domain containing ion transport regulator 2)
- FXYD6-FXYD2 (FXYD6-FXYD2 readthrough)
- GAL3ST1 (galactose-3-O-sulfotransferase 1)
- GALNT14 (polypeptide N-acetylgalactosaminyltransferase 14)
- GLIS2 (GLIS family zinc finger 2)
- HNF1B (HNF1 homeobox B)
- HOXD8 (homeobox D8)
- ITM2B (integral membrane protein 2B)
- KAAG1 (kidney associated DCDC2 antisense RNA 1)
- KANSL1L (KAT8 regulatory NSL complex subunit 1 like)
- KIF12 (kinesin family member 12)
- KIFC3 (kinesin family member C3)
- LEPROT (leptin receptor overlapping transcript)
- LMNTD2 (lamin tail domain containing 2)
- MAP3K21 (mitogen-activated protein kinase kinase kinase 21)
- NEURL3 (neuralized E3 ubiquitin protein ligase 3)
- NPR1 (natriuretic peptide receptor 1)
- NTN4 (netrin 4)
- NUAK2 (NUAK family kinase 2)
- NXNL2 (nucleoredoxin like 2)
- PAQR5 (progestin and adipoQ receptor family member 5)
- PAX2 (paired box 2)
- PDZK1 (PDZ domain containing 1)
- PKHD1 (PKHD1 ciliary IPT domain containing fibrocystin/polyductin)
- PLEKHA7 (pleckstrin homology domain containing A7)
- PRKAB1 (protein kinase AMP-activated non-catalytic subunit beta 1)
- RAB17 (RAB17, member RAS oncogene family)
- RASSF7 (Ras association domain family member 7)
- RBMS2 (RNA binding motif single stranded interacting protein 2)
- RDH13 (retinol dehydrogenase 13)
- SCTR (secretin receptor)
- SEC14L6 (SEC14 like lipid binding 6)
- SLC12A1 (solute carrier family 12 member 1)
- SLC16A12 (solute carrier family 16 member 12)
- SLC37A4 (solute carrier family 37 member 4)
- SLC3A1 (solute carrier family 3 member 1)
- SLC60A1 (solute carrier family 60 member 1)
- SLC6A12 (solute carrier family 6 member 12)
- SLCO4C1 (solute carrier organic anion transporter family member 4C1)
- SMAD6 (SMAD family member 6)
- SMTNL2 (smoothelin like 2)
- TAL2 (TAL bHLH transcription factor 2)
- TMEM139 (transmembrane protein 139)
- TMEM37 (transmembrane protein 37)
- TMEM72 (transmembrane protein 72)
- TMPRSS3 (transmembrane serine protease 3)
- TNFSF12-TNFSF13 (TNFSF12-TNFSF13 readthrough)
- TNFSF13 (TNF superfamily member 13)
- TNIP1 (TNFAIP3 interacting protein 1)
- TRABD2B (TraB domain containing 2B)
- TSPAN12 (tetraspanin 12)
- UMOD (uromodulin)
- VEPH1 (ventricular zone expressed PH domain containing 1)
- WWC1 (WW and C2 domain containing 1)
- WWC2 (WW and C2 domain containing 2)
- ZNF33B (zinc finger protein 33B)
